Relations of Homo sapiens ACER3 in curated interaction databases, through Pathway Commons

ACER3 interacts with CACTIN (BioGRID) [PMID 33961781]; CENPF (BioGRID) [PMID 33961781]; ELAVL1 (BioGRID) [PMID 19322201]; MLH1 (IntAct/BioGRID) [PMID 20706999]; PBRM1 (BioGRID) [PMID 33961781]; PRPF38A (BioGRID) [PMID 33961781]; RBM6 (BioGRID) [PMID 33961781]; YLPM1 (BioGRID) [PMID 33961781].